Organism: Homo sapiens
Source: miEAA, miRWalk GO mature

microRNAs (43):
hsa-miR-98-5p hsa-miR-15b-5p hsa-miR-769-5p hsa-miR-192-5p hsa-miR-744-5p hsa-miR-590-3p hsa-miR-100-5p hsa-miR-423-3p hsa-miR-10b-5p hsa-miR-1-3p hsa-miR-335-5p hsa-miR-92b-3p hsa-miR-132-3p hsa-miR-133b hsa-miR-215-5p hsa-miR-26a-5p hsa-miR-766-3p hsa-let-7b-5p hsa-miR-92a-3p hsa-miR-17-5p hsa-miR-24-3p hsa-miR-33a-5p hsa-miR-1226-3p hsa-miR-10a-5p hsa-miR-199a-3p
hsa-miR-663a hsa-miR-1301-3p hsa-miR-28-5p hsa-miR-99a-5p hsa-miR-484 hsa-miR-193a-3p hsa-miR-30a-5p hsa-miR-503-5p hsa-miR-324-3p hsa-miR-193b-3p hsa-miR-29b-2-5p hsa-miR-16-5p hsa-miR-31-5p hsa-miR-320a-3p hsa-miR-186-5p hsa-miR-26b-5p hsa-miR-122-5p hsa-miR-15a-5p

microRNA set: GO0008353 rna polymerase ii carboxy terminal domain kinase activity
